Set: tnfrsf13c
Species: Homo sapiens
Database: Harmonizome dataset GeneRIF Biological Term Annotations
Description: tumor necrosis factor receptor superfamily, member 13C. B cell-activating factor (BAFF) enhances B-cell survival in vitro and is a regulator of the peripheral B-cell population. Overexpression of Baff in mice results in mature B-cell hyperplasia and symptoms of systemic lupus erythematosus (SLE). Also, some SLE patients have increased levels of BAFF in serum. Therefore, it has been proposed that abnormally high levels of BAFF may contribute to the pathogenesis of autoimmune diseases by enhancing the survival of autoreactive B cells. The protein encoded by this gene is a receptor for BAFF and is a type III transmembrane protein containing a single extracellular cysteine-rich domain. It is thought that this receptor is the principal receptor required for BAFF-mediated mature B-cell survival. [provided by RefSeq, Jul 2008] (NCBI Entrez Gene Database, 115650)
Set type: biological term
Association: gene-biological term associations from literature-supported statements describing functions of genes
Measurement: association by literature curation

Genes (2):
TNFRSF13C, TNFSF13B
